Organism: Mus musculus
Source: Alliance of Genome Resources disease annotations
Evidence codes: IEA electronic annotation

Associated genes (1):
- Ndufaf1 (NADH:ubiquinone oxidoreductase complex assembly factor 1): implicated via orthology, IEA based on NDUFAF1 (Hsa)

Disease: nuclear type mitochondrial complex I deficiency 11
A nuclear type mitochondrial complex I deficiency that has material basis in homozygous or compound heterozygous mutation in the NDUFAF1 gene on chromosome 15q15.1.
Identifier: DOID:0112089
Synonyms: MC1DN11; NDUFAF1-related condition
Parent terms: is a autosomal recessive disease; is a nuclear type mitochondrial complex I deficiency
